Organism: Homo sapiens
Source: Enrichr library Rummagene kinases
Set type: gene sets mined from supplementary tables of open-access papers
Resource: https://rummagene.com/

Genes (10):
- MCPH1 (microcephalin 1)
- MCM9 (minichromosome maintenance 9 homologous recombination repair factor)
- MDFIC (MyoD family inhibitor domain containing)
- MCU (mitochondrial calcium uniporter)
- MCTP1 (multiple C2 and transmembrane domain containing 1)
- MAST4 (microtubule associated serine/threonine kinase family member 4)
- MARCHF7 (membrane associated ring-CH-type finger 7)
- MAP7D2 (MAP7 domain containing 2)
- MAP3K13 (mitogen-activated protein kinase kinase kinase 13)
- MBD5 (methyl-CpG binding domain protein 5)

Gene list: PMC10330983-ab-22-0432-Supplementary-Table-11.pdf-135-MAP3K13 MAP3K13
Study: PMC10330983
